Organism: Homo sapiens
Source: RegNetwork

Targets (21):
MYC, DAZAP2, RB1, CDKN1A, LDOC1, TSG101, PAWR, RELA, CHEK1, MPHOSPH6, CHEK2, MAPT, KLK3, TP53, ATR, PALS2, BAX, ATM, SP1, POLR2J, DAPK3

Regulator: AATF (apoptosis antagonizing transcription factor)
